Disease: NUT midline carcinoma
Organism: Homo sapiens
Source: DisGeNET, all sources
Class: Neoplastic Process
UMLS: C1707291

Score 0.3 or more (2):
- BRD4 (bromodomain containing 4)
- NUTM1 (NUT midline carcinoma family member 1)

Score below 0.1, mostly text-mined (31):
- MYC (MYC proto-oncogene, bHLH transcription factor)
- AFP (alpha fetoprotein)
- CDK9 (cyclin dependent kinase 9)
- SMARCA4 (SWI/SNF related BAF chromatin remodeling complex subunit ATPase 4)
- NSD3 (nuclear receptor binding SET domain protein 3)
- DNER (delta/notch like EGF repeat containing)
- CCNT1 (cyclin T1)
- CDK4 (cyclin dependent kinase 4)
- CDKN2A (cyclin dependent kinase inhibitor 2A)
- EGFR (epidermal growth factor receptor)
- EP300 (EP300 lysine acetyltransferase)
- EZH2 (enhancer of zeste 2 polycomb repressive complex 2 subunit)
- PIK3CA (phosphatidylinositol-4,5-bisphosphate 3-kinase catalytic subunit alpha)
- PIK3CB (phosphatidylinositol-4,5-bisphosphate 3-kinase catalytic subunit beta)
- PIK3CD (phosphatidylinositol-4,5-bisphosphate 3-kinase catalytic subunit delta)
- PIK3CG (phosphatidylinositol-4,5-bisphosphate 3-kinase catalytic subunit gamma)
- BRD2 (bromodomain containing 2)
- ROS1 (ROS proto-oncogene 1, receptor tyrosine kinase)
- SMARCB1 (SWI/SNF related BAF chromatin remodeling complex subunit B1)
- SOX2 (SRY-box transcription factor 2)
- SYP (synaptophysin)
- TP63 (tumor protein p63)
- HDAC9 (histone deacetylase 9)
- CIC (capicua transcriptional repressor)
- SF3B1 (splicing factor 3b subunit 1)
- CD274 (CD274 molecule)
- ZNF532 (zinc finger protein 532)
- MIR145 (microRNA 145)
- MIR99A (microRNA 99a)
- MIR3140 (microRNA 3140)
- H3P10 (H3 histone pseudogene 10)
